Gene set: DDX6
Species: Homo sapiens
Database: Harmonizome dataset Pathway Commons Protein-Protein Interactions
Description: DEAD (Asp-Glu-Ala-Asp) box helicase 6. This gene encodes a member of the DEAD box protein family. The protein is an RNA helicase found in P-bodies and stress granules, and functions in translation suppression and mRNA degradation. It is required for microRNA-induced gene silencing. Multiple alternatively spliced variants, encoding the same protein, have been identified. [provided by RefSeq, Mar 2012] (NCBI Entrez Gene Database, 1656)
Link: http://www.ncbi.nlm.nih.gov/gene/1656
Set type: interacting protein
Association: protein-protein associations from low-throughput or high-throughput protein-protein interaction data
Measurement: association by data aggregation

Genes (2039):
CHLSN, WNT16, KRT6A, FAM133B, SERTAD4, ACTG2, CHD3, HSPA12A, HGS, ITGA4, SMAP2, LIN28B, AKAP1, GRSF1, DNAH9, LSM1, DHX15, STAT3, PLCD3, EIF2S3, YARS1, SYK, CNOT1, MPP2, TUBGCP2,
PNN, ATP6V1B2, COPS5, YWHAG, RICTOR, NPLOC4, PDIA6, STAM, MYL12A, ACTN1, SFI1, ITSN2, EGFR, UTP3, FIP1L1, SRSF10, PLRG1, FLOT1, WNK4, ADD3, CALD1, HMGB3, RPS27, MED4, MRPS12,
TPD52L1, FAF1, PSMD3, KCTD12, SLC25A1, SSRP1, YWHAB, KIF1C, PES1, ITGAV, PKN2, RNF20, BLVRB, UBE2L3, CCDC86, POLD2, DEPDC7, DAP3, SMARCB1, EBNA1BP2, EDC4, TANC2, DCP1A, HARS1, HCFC2,
HSPA1L, LASP1, AP1B1, KDM2A, RAC1, ASCC3, AKAP8L, SMU1, RPF2, SDHA, SYNE1, NTPCR, IPO5, CLNS1A, HNRNPLL, RAVER1, PCDH9, EIF2D, STXBP3, COPG2, VPS51, RFC5, HSPBP1, PSMD9, PDLIM7,
ABCE1, ZNF638, INTS8, SIN3A, MARK3, DNAJC9, PRDX3, DNMT1, GAPVD1, SNRPA, RRP12, PYM1, CHTF18, UCHL5, NMT1, EBF1, CAD, COPB2, NSUN4, AHNAK, SCAP, POLR3D, UHRF1, AP1G1, SPECC1,
MBD3, SLC3A2, BCL6, MAP2K7, BANF1, ANKRD17, TFB2M, RPS9, PPP2R2B, TRMT6, BUB3, DMAP1, RBM42, SPTLC1, WDR12, INTS3, H2BC12, MAGEE2, SMCHD1, EIF2AK2, DTYMK, NOP9, MSH3, SAE1, KRT6B,
SEC31B, TGM2, KNL1, PPIH, POP4, ACACA, RARS2, PGK1, ASNS, PARP12, PPP1R10, HBG1, HCFC1, DYNC1H1, TRMT1L, THBS1, CSTF3, KCNAB2, PHF5A, BAIAP2, SMC1A, IDI1, MYO15B, WRNIP1, CNOT10,
RPSA, MACF1, HADHB, CEP170B, TRAFD1, CTCF, LCP1, SLC7A5, ATP2A2, IDI2, SREK1, UNC45A, ZNF326, OSBPL1A, SFPQ, RPL36, FERMT3, LSM14B, RASAL2, CELF2, H1-0, SCIN, VIPAS39, FLII, HBA2,
PCMT1, MGME1, PELP1, SNX3, MPRIP, CACYBP, PC, YTHDF3, VPS33A, DNAJC13, STMN1, PUS7L, QKI, RAD50, CRTC2, UBE2N, BRD2, CLPP, BAG6, ERCC1, BAD, SDAD1, COPA, EHD4, MED16,
NSUN5, NUDC, DHX30, CAVIN1, MRPS6, ADD1, H2BC5, YY1, EIF3C, H3-3A, STAU1, CBL, SSR4, RBM15, SKA2, EHMT1, PFKL, CLPX, RUVBL1, PCCB, RPL18A, MARCKS, SMN2, DENND1A, TSLIG3B,
SLC25A19, SAR1A, NEXN, FBXO6, SNRPB2, NUP93, EXOSC7, H2BC11, ARPC3, TBC1D4, AGK, SEPTIN7, EPS15, TOMM70, CORO1B, HNRNPDL, SRPRB, SUB1, CASS4, HBG2, CCT6A, PPIL1, EHD1, BSG, SF3B1,
CNP, NUP205, ZFP36L2, ALKBH5, CAPN1, RBM4, SLC39A7, ARAP1, SYNPO, NOP14, RBM25, SIPA1, CFAP410, HAUS7, SCAF11, POLR2H, MRPS18B, NXF1, MRPL9, PUM1, GTF3C3, OSGEP, TRIB3, INTS6, POLRMT,
LDLR, CAPRIN1, LSG1, PPP2R5C, SEC31A, UACA, RALGPS2, TUBGCP4, THRAP3, HTATSF1, SMARCA4, GTF2I, ACTN4, RAB11FIP1, PRPF31, TBL2, TUBB6, RAP2B, GTF2E2, RPL13, E2F3, IMP3, LRWD1, DNAJA2, TOE1,
EMG1, AGO2, CLPB, ARF6, DDX5, TSC2, ANAPC2, MRPL22, LRRFIP2, MAP4K4, PECR, H1-10, DIS3, ETF1, CHCHD1, GSTP1, LYZ, SET, HNRNPH3, KCNAB1, ARPC5, SF3B4, CRKL, ME2, GSTO1,
AMPD2, GP1BB, PIK3R2, EXOC4, TMEM43, KRT8, PUF60, KIFC1, HLA-A, THAP1, CTU1, KIAA1671, RNASEH1, ARCN1, STAB1, LMNA, DHX9, LRBA, HLTF, MSH6, ECH1, SRP9, TPM1, CPNE1, PI4KA,
CPSF7, MRPL12, MTMR12, PSMC6, C1QBP, CLTC, DHX8, MRPS31, DDB1, RXRB, CAMK2D, GATAD2A, HEATR1, ZC3H4, BUD23, MICOS13, MKI67, DUT, SNRPD2, PPFIA1, FMR1, SNAP29, CEP170, RPP30, SMARCA5,
H2AC12, FASTKD2, S100A7, ZW10, PIK3R3, LPAR2, EPS8L2, DDX39A, FLOT2, SCAF4, TOX4, SYNCRIP, PSMA6, PRPF3, DAB2, TTC28, RPL15, PAICS, HELZ2, DNAJB1, MRPS11, SF3A1, PRPS2, MORF4L2, PPP1CC,
SUPT5H, PHGDH, LAD1, LYPLA2, SLC25A12, FANCD2, HNRNPUL2, CAMKK1, PSME3, MTA3, PRPF8, FANCI, RPL27, MRPL18, DECR2, COPB1, NUP210, NUDT16, RTKN, PABPC1, CDCA4, NUP214, PDCD6, EIF3I, TUBB3,
PA2G4, RPS21, MRPL11, HSD17B12, UTP23, POTEF, CDK1, H1-2, AIFM1, ENAH, NHP2, ERCC6L, TSLIG3A, VDAC2, SACK1B, MCM5, TIMM13, EXOSC10, ERLIN2, MYH10, MYO6, DIDO1, PANX3, SNAP23, DECR1,
ILF2, MRPL48, EIF5, EEF1E1, ACLY, LRPPRC, CSTF1, SEPTIN11, KDELR2, RPS8, RACGAP1, EPB41L2, FAM120A, UBE2NL, GRB7, BCAS2, BMS1, RFX1, GSTM1, RANBP1, H3C2, C19orf53, H2AC25, UBD, HIGD1A,
RRS1, RPL19, GTF3C6, KRT9, KIF2A, STAT2, RANBP2, LMNB1, EHHADH, SAMD4B, IRS2, EIF2S1, ZRANB2, SLC25A6, DNAH1, ESYT1, HSP90B1, MED12L, PPFIBP1, RAB35, PRDX6, CEPT1, LRRC40, RPS12, DNAJA1,
MRPS7, MAT2A, SAMD4A, HUWE1, CFL2, SNRPF, TK1, DCD, RPL30, BPIFC, KRT1, PIK3R1, THYN1, PTBP1, EIF2S2, ATP5F1B, RBBP7, USP54, ATXN2, KIDINS220, RPS15A, RPL26L1, NIBAN2, TBC1D5, IRS4,
LAGE3, HSPA2, RPL37, SLC2A1, POLR2E, PI4KB, EXOSC9, PPM1A, TJP2, POLD3, DHX38, MRPL43, ACTC1, USP7, SGK1, LDHB, TECR, PELO, GVINP1, RPL26, SEC23A, CPT1A, MRPL15, AGAP3, VARS2,
PPIA, RPS6KA4, ANP32B, PPP1R9B, RUVBL2, RPS4Y1, CIRBP, RBM45, FLNA, EDC3, UBN1, CHMP4B, DOCK8, BUB1, RFC4, TRMT61B, RFX5, DARS2, RPS4Y2, PPP4C, HNRNPR, GPKOW, RAB11B, AARS1, BMP2K,
FOXO3, PSMD12, SDHB, NKRF, ANKRD30B, HSPA9, DDX47, PPP1R12A, DNAJB11, CCNB1, POLG, CHD1L, PHB2, DYNC2H1, PSMA2, ZFP91, H2BC26, ARHGEF2, HADHA, HSPA8, SRPRA, NAP1L1, IGF2BP2, MSN, AIMP2,
HIRA, ARPC2, CLIC1, AKR7A2, MYH9, RPL32, CMYA5, ANXA6, GEMIN5, PPP2CB, CDC23, RPS29, CRK, PSMB3, ALG1, E2F7, P4HB, CDK16, HIC2, MRM1, MAP3K2, EXOC7, SF3A2, MYO1B, HSPB1,
EIF4E2, UBL4A, PIP4K2A, YWHAQ, H2BC21, SEC24C, POLR3C, LRRC59, LRRC1, LSM14A, MRPS2, NECAP2, ARHGEF1, LSM5, EED, CCT7, ZNF443, RAN, YWHAZ, CDK9, EXO1, SDF2L1, PSMG2, COPG1, DDX55,
RALY, HMGB1, SND1, BZW1, KRT85, S100A11, CSNK1A1L, MTMR6, TKT, RPL23, FLNC, SYMPK, AQR, MOGS, CACNA1A, PCCA, HSPH1, GPATCH4, CALU, SPECC1L, CKB, CALR, PNRC2, MRPL41, TUBB4A,
AKAP8, PPP1CB, H4C6, PAFAH1B3, ACO2, GALE, H2BC12L, YTHDF2, YLPM1, CHCHD3, DDX3Y, KRT78, TALDO1, MPP1, ASPH, SH3RF3, DDX19A, SNRPE, RAPGEF1, ELOC, DCXR, ZCCHC3, TRIP13, MRPS14, SIPA1L3,
YARS2, GTF3C2, DAPK3, RPS24, U2AF2, THUMPD1, IGHG1, IPO9, CSMD1, DDOST, SENP7, POLR3A, NAT10, DCTN2, PPID, HSPE1, NCAPD2, ITGA5, CALM1, HSPA4, RPS28, SRPK2, CLGN, POLR2B, TJP1,
KARS1, MCM7, RAP1B, STRBP, LIN7C, HSP90AA1, CYLD, SRRT, TIAL1, ZC3HAV1, HSF4, PARP1, NUDT21, POLR1G, HDAC2, SH3RF1, BAG4, PTPN23, ALDH1B1, METTL1, SRP14, RPL5, TMEM33, SMARCD1, MLF2,
LARP1, TRA2B, DAZAP1, SUGT1, TAB2, PYCR3, ARPC1A, DHX16, GMFB, PTBP3, RCOR1, TBC1D1, MRPS15, ADAMTSL4, USP47, CORO1C, TUBB, ACTB, H1-1, MYL6, PYCR2, API5, STAG2, HSPA4L, LIMS1,
CLN6, ACOT13, EIF2B4, CPSF6, SF3B3, SLC16A1, UPF2, AP2B1, TSG101, USP15, ADNP, CPSF1, DKC1, MRPL13, ASF1B, MTA1, COXFA4, SMURF2, TRAF3IP3, PSMC3, NRG1, NDUFA8, ATG12, SUGP2, PRPF19,
TUBA1C, SMC3, CDKN2AIP, TUBB4B, HSD17B4, ZC3HC1, NFKB2, ANXA11, TCERG1, NAPA, AGO1, TMED10, DDX17, MAPK8IP3, RAD18, GSTM3, SNRNP200, PARP8, HNRNPA0, ACTBL2, CMAS, MICU2, TOMM34, LSM12, RHBDD2,
CYCS, FKBP8, TCP1, KRT10, SMC2, ABLIM3, RPS6KB2, HDAC5, POLR2D, RBM12, DMTN, NDUFA5, NOC2L, RAI14, WDR33, TBC1D22B, TTLL12, RBM22, SPEN, PDIA5, WDR18, CCT5, CUL3, HS2ST1, IK,
CSE1L, CCT3, BYSL, SNRPC, MYO1C, EIF4A1, RAB5C, SAR1B, NADK, DHRS2, SMO, CFL1, MAD2L1, LAMA5, EFTUD2, HIP1, MED23, ATP1A1, EIF4ENIF1, BAG2, HNRNPF, PRKCB, TIMM50, HMGA1, RBM14,
ATIC, FHOD1, HSDL2, BRD8, LIG3, ELAVL1, EFEMP1, H1-3, HDAC9, HNRNPD, KPNB1, PLEC, MRPS35, TRUB1, MARCKSL1, EPB41L5, SNW1, AKR1C1, HNRNPH2, ABLIM1, LUC7L3, GFAP, UBL5, GCN1, RPA2,
SRSF5, NELFCD, PRDX4, PRPF6, PKP2, UBAP2L, TNPO1, KIF2C, ANXA1, NSUN2, HDLBP, TNFRSF8, GCDH, WWOX, RPL11, PHB1, SENP3, NOP53, MCCC2, CBX3, AFF1, PCNT, RPS26, RBBP5, SRSF9,
RTCB, CELF1, KIAA0930, RPLP0, RPL12, PTPN11, ROCK2, PPP2R1A, MRPS26, WDR1, RPS2, MICU1, MARK1, LUC7L2, MELK, SUPT16H, VPS35, RAB1B, ATP5F1A, EXOSC4, ERAL1, NARS1, DCP1B, YWHAE, SOS2,
STIP1, EML4, DNAJC7, H2AC14, MTDH, RPA3, STK3, YEATS4, S100A6, NIPSNAP1, DDX28, PRDX2, RANGAP1, NOC3L, AP2A2, LETM1, TXN, NDUFS1, ELF2, DPY30, SLC1A3, ECPAS, BROX, SRP68, KRT31,
THOC2, GTF3C4, SMARCAL1, TAOK2, LSM3, DENND4A, SSR1, ORC2, ITPK1, MAGED2, CBLB, VARS1, ZMYND8, EPS15L1, RBM10, TFPI, H1-4, CNBP, PABPN1, DDX41, TTC9C, STUB1, MCRIP2, ALB, GEMIN4,
PRSS1, RPLP1, PUS1, GAR1, LUC7L, RPL34, CLIC5, MRPS9, RAF1, CDC73, CAMSAP3, TOP1, CASC3, PPM1H, RPP38, RBM7, USP39, POP5, RPS14, ITGB1, H2AJ, G3BP1, ASCC2, CYB5R3, OXSR1,
PFKM, H2BC18, KRT18, TUBA4A, MTHFD2, SETX, GARRE1, ATP5PO, GIGYF2, TFRC, RPN2, CDIPT, HNRNPA1, U2AF1, EEF1B2, HAX1, NME1, H3-4, SUPT4H1, KIF21A, GIGYF1, APEX1, CAVIN3, PPIL4, STRAP,
L1RE1, SEH1L, SRSF6, MAP7, MAIP1, BLTP3B, RPS10, CD59, SRSF7, ARFIP1, KIF1B, UTP14A, PPP2R5D, PARVB, SEC23B, PPIG, ASF1A, UGDH, IGF2R, FUS, SARS1, PDHA1, RPL6, PSMC1, SHKBP1,
SF3B2, PARVA, ACTR1A, ISY1, PYCR1, CBR1, RBMX, CCDC59, PDLIM5, SGPL1, BUB1B, HIP1R, GTPBP4, TARDBP, SRM, RPS19, DBR1, NME2, TYMS, SSB, SLC25A33, MYO18A, BAZ1A, MTHFD1, EIF3G,
MYO3B, CDK18, STK24, RNF126, TRRAP, PTBP2, NAPG, SNX2, FGFBP1, CPSF2, UPF1, CCT4, METTL16, INPPL1, PDCD5, EIF3E, CD2AP, TP53BP2, H2BC7, SKA3, TAF15, BRD7, DDX21, TARS1, FUBP1,
TDRD5, DDX50, PSMD1, MPG, H2AZ2, MAP2K2, GNL3, VPS33B, PSMB1, MEMO1, RSL1D1, CHAF1B, CSTF2, CAP1, FLNB, NCOR1, EIF5B, ACTL6A, EIF3M, SMARCC2, GTF3C5, RBM19, DBN1, GNL2, POLDIP3,
COLGALT1, HP1BP3, KRT32, SLC25A4, IGF2BP3, KMT2B, DNM2, TUBB2B, XPA, POLR1A, KRT33B, MOV10, SEPTIN9, GAPDH, SPTBN1, IARS1, RPL7A, NCOR2, HSD17B10, DNAJA4, SNRPD3, HTRA1, MSH2, TRAPPC3, JUN,
GTF2B, YES1, RPL31, PABPC4, GTPBP10, VDAC1, RPL10, IFIH1, SRSF2, ZBTB7C, GRPEL1, RPN1, POLR2A, RPLP2, CDC27, ITPR3, CAPZB, PHF3, MTA2, MDH2, ARPC4, SHC1, RTCA, TSN, KLC4,
CDC16, H2AC4, SUMO1, MCM3, ANLN, POLR1E, VAV3, VPS26A, DNAJB12, EIF3H, EEF1A1P5, ARGLU1, SDCBP, H2AC7, MRPS28, DLST, LENG9, SLC25A11, PSMA3, MRPL19, KLC2, BUD31, MRPS17, SH3PXD2A, NUP160,
PDCD10, VIM, UBC, HBS1L, PKM, LSM4, KRT14, HNRNPA2B1, EPN1, PIN1, ARAF, MAP4K5, SART1, SEC22B, RPS18, NUF2, HSPG2, GNB1, PTPN14, ALDH18A1, MED1, ERP44, ARF5, G6PD, NOP56,
TRMT112, FKBP4, BCL11A, SRSF11, EIF3A, ZC3H11A, POLR3E, RIF1, GART, LONP1, NUSAP1, PFKFB2, DRG1, EMD, EPB41L3, GUF1, CAPG, NUP188, SCRIB, ALDOA, DARS1, AP2M1, SNRPA1, TBC1D22A, RPL23A,
ARHGAP35, GPS2, ABCF1, FSCN1, PPP6C, UFL1, FXR1, PEG10, RPS4X, TIMM23, TRIM25, BRD4, IPO4, RPL18, SEC61A1, CHD8, MAP4, PDF, LYPLAL1, PCNA, RAE1, EXOSC6, HSPA13, AUH, RPS16,
DENND4C, CAPNS1, POLR1C, LIMA1, RNF17, SMC4, ACTR3, CLINT1, RPA1, LARP4B, MAPRE1, FAF2, DLD, SMARCC1, HMGB2, FAU, EPB41, MAD1L1, H2BC13, NACC1, TPX2, NCAPH, LAS1L, MYO1A, SLC25A13,
SNRNP70, RBBP4, YWHAH, NELFE, CTNND1, KANK2, CNOT12, RFC1, ATP5F1D, ATXN2L, COMT, CKAP5, HNF4A, RPL10A, PRDX1, RPL27A, SORBS1, DDX1, PPM1D, HDAC4, MYL12B, MPHOSPH10, HSPA1B, TOR1A, CTNNA1,
CDC20, RPL8, ACOT8, ELP1, ABL2, KIF4A, MARK2, EXOC5, POLR2C, RPL21, CARD10, TLN2, ZCCHC8, A1CF, HNRNPH1, RACK1, H2AC19, STAT1, CYFIP2, PDCD6IP, PRCC, TWF1, HEXIM2, MRE11, BTAF1,
PSMG1, PTGES3, BRAF, R3HDM2, CRTC3, POU2F3, PTPN13, NPM1, TIMMDC1, PSMC4, NCBP1, RPS7, ACTA2, SNU13, RTRAF, TARS2, UBA5, STAT5B, LZTR1, PPP6R3, ANAPC7, GTF2E1, PRMT1, GTPBP1, MTHFD1L,
CUL1, NBN, TFAM, TUBA1B, RC3H1, TRAP1, NELFA, NOP16, S100A9, NSF, BID, CCDC124, NUCLEOLIN, LGALS1, CPSF3, XRCC6, RECQL4, HSP90AB1, MCM4, LARP4, VPS36, NCKAP1, RBM39, ZYX, G3BP2,
PPP2CA, DDX54, H2BC3, CLIC2, NARS2, TLN1, RPL38, DDX23, RO60, MARS1, RBM26, RPS5, SUPV3L1, KHSRP, TUBGCP3, HARS2, H2AC13, PSTPIP2, KRT16, LPAR4, VTA1, HDAC7, PRRC2C, NONO, HYOU1,
MAP2K1, RNF130, GNAS, CAMK2G, NCKIPSD, PPP2R1B, EIF4B, ERI1, ATP5PD, FUBP3, HNRNPAB, MAP1S, TSR1, SRP54, RSU1, CWF19L1, NOLC1, AURKB, GANAB, SDF4, PLEKHA7, KHDRBS1, R3HCC1, DDX27, YBX3,
HDAC1, BOLA2, ARF1, KRT2, CSNK1A1, SRRM1, PLEKHA5, CCDC6, EEF1G, SSUH2, ITGB2, SLC25A5, NIPBL, EEF1D, RAC2, HACD3, CHEK1, TMEM214, GSN, RPL29, FDFT1, PKP3, RFC3, FAR1, EPB41L1,
SF3B5, PFKP, POLR2I, FOXK2, ZFR, H2AC6, TUFM, DDX19B, RPS23, ZC3H15, HPSE, POTEE, ATP5MF, ZC2HC1A, ACTG1, RNMT, LUZP1, RNF32-DT, FARSB, EIF4A3, ST13, CHD4, LSM2, SHMT2, MVP,
MRPS16, TOP2A, MCM2, KIF11, S100A10, ATP5ME, TRMT61A, EEF2, H2BC9, ABT1, FARP1, RFC2, GRWD1, PTCD3, SIK2, ABCF3, PBXIP1, CDC5L, MCCC1, TRIM32, HSPD1, GRB2, USP24, STX4, H2AC1,
ASAP3, SRP72, LARP7, CLASP1, XAB2, RPL17, RARS1, NDUFV2, MCM6, TUBA1A, PAK4, HNRNPA3, LDHA, EIF4E, YBX1, DDX46, SCO2, SF3A3, RPL13A, TBC1D15, KANSL1, PRPF4, GSDME, JUP, EPHB6,
TTBK2, XPOT, MRPS23, HELLS, UMPS, SNRPD1, RPS17, TMOD3, NCAPD3, TMPO, EIF4G2, TNFAIP2, REEP4, VASP, TAF5L, SLC25A3, EXOSC5, COL17A1, TSLIG2, BCLAF1, PPA1, MED12, NELFB, GOLGB1, ENO1,
SSBP1, DOCK11, SERBP1, EIF2AK3, TPM2, PTRH2, OLA1, MTREX, ERLIN1, EIF6, RPL7, PSMD11, ACACB, KRT7, SPATS2L, ORC3, CCAR1, RPL22, MEX3D, LRRC47, RBM3, AIMP1, ARRB1, LARP1B, SRI,
PDHB, PSMB2, LARS1, SMARCE1, PPP2R5E, USP10, R3HDM1, OSBPL8, TUBG1, HNRNPK, CANX, ADRM1, ARL2, PSMC5, GNB3, PNP, AFDN, UBASH3A, DIAPH1, CDK2AP1, RAB11FIP2, RASAL3, WDR6, CSDE1, NOM1,
POLDIP2, NACA, TIA1, PGAM5, CGGBP1, GMPS, PLS3, EIF3B, TAGLN2, ESRP2, SLC27A2, PSMA1, CDK17, SORBS2, ELF1, GNAI3, DHCR24, HSPA7, RCC2, RPL36AL, ERCC5, RPL13AP3, HBE1, RPL14, UCK2,
SLC25A21, DUS3L, SEPTIN2, PUM3, NAA15, SKA1, GRIP1, STOM, IFI16, SLC25A22, ATAD3A, PDAP1, KRT5, H2BC14, RNH1, PHLDB2, DNM1L, RPS20, PABPC4L, RAMAC, SMARCAD1, BZW2, KRT17, EPRS1, SPTLC2,
ACP1, SNRNP40, GLRX3, POP1, NDUFA2, RBM17, PPARGC1A, MYBBP1A, AP2A1, RAB7A, DYNC1LI2, TRIM56, SNRPB, PSPC1, H2BC17, PPP1CA, TP53, NOB1, MRTO4, LSM6, SLTM, EIF3K, EIF4H, CHERP, EEF1A1,
HNF1A, SLC25A10, CDC42EP1, UBASH3B, PRKDC, WNK1, TPM3, MRPS27, ZNF787, UBR4, TPR, RPS25, ECT2, FOXK1, ALYREF, S100A8, MAPK1, PLOD1, RPL35, DDX39B, PCBP1, PTCD1, PAFAH1B2, SOX15, DDX42,
STON2, XRCC1, WDR35, RPL24, EDEM3, EXOC2, UBA52, TRMT2A, RCC1, WDR36, FERMT1, H2AC20, COBLL1, FBL, PEG3, PABPC3, MAP2K4, KRT81, RPL37A, HNRNPUL1, CHMP2A, CAND1, RPL28, SNAPC4, GOLGA7,
U2SURP, KIF13B, GLUD1, NOA1, XRN2, MPO, AP2S1, H1-5, OGT, KDM1A, EIF3L, RPL35A, MDN1, NOC4L, RPL3, SNX12, PRP4K, ATP5F1C, MRPS18C, AGBL1, TRIM21, ERH, CENPV, SART3, TOR1AIP2,
SGO2, NUP155, H3C15, CCDC88C, FEN1, UBE2M, PSMB6, EIF3D, PLPP3, MATR3, POLD1, RPS27L, ETV6, IGF2BP1, PSMB5, MAGT1, SLIRP, ESYT2, DST, DDRGK1, PRPF40A, ACAT1, XPO5, PCBP2, IPO7,
RBM27, RAPGEF6, IQGAP1, SCYL2, EIF4A2, SAFB2, SERPINH1, GTF3C1, YTHDF1, RPS13, ATP5MK, DIMT1, HKDC1, DDX18, TXNDC5, SLC1A5, UTP6, HNRNPU, GDI2, MTFMT, NDUFS3, VCP, EVL, SCAF8, KSR1,
ILK, GULP1, VCL, NOP58, SOS1, CAPZA1, RCN2, CLTB, PUS7, QARS, PSMC2, PRRC2A, MAGED1, SPTAN1, NDUFA9, TSLIG3C, CD93, PSD4, PRKCI, PGD, MOCS3, RECQL, CNN2, KPNA2, DYNC1LI1,
HK2, RPL4, PSMA5, LMO7, EWSR1, PAWR, ANAPC1, CNOT3, DDX56, GEMIN6, XRCC5, USP8, SRSF4, CDC42, TBL1XR1, DPM1, PIK3C2A, EIF4G1, VPS28, MBNL1, DNAJB6, RAB10, TRIM28, MYL4, STT3A,
XPO1, APOBEC3C, RBMXL2, HEXIM1, INTS1, PCM1, EIF3F, ATF7, PLK1, CSNK2B, NDC80, SRGAP2, HNRNPC, MSI2, HSPA5, UBB, PSMD2, ATP5PB, ESF1, CSNK2A1, PPP3CA, SH3RF2, HSPA6, AFG2A, CCM2L,
PSMD13, PGRMC1, CKAP4, DCP2, SHROOM3, SVIL, CLASP2, H2BC15, VAV2, RPUSD2, ACOT9, SF1, SRSF3, MRPS34, ZFP36, MYH14, CDC25C, NUFIP2, PLOD3, FN1, KRT19, ARID1A, MCRIP1, DYNLL1, FASN,
AGFG1, NF1, RPS3, CLTA, RPS15, NAV1, CCT8, IMPDH2, NAA38, ATXN10, DOCK5, PATL1, ANXA2, NQO1, RPS3A, ILF3, DNAJC3, RPS6, UTP18, DDX3X, VAPA, TOMM22, SRSF1, MRPL40, CRYBG1,
DROSHA, NUP107, COPE, VCAM1, TMEM109, UBE2S, SSR3, CCDC85C, LSM7, SDF2, URM1, TRIM29, SUMF2, EPPK1, IMMT, ANXA7, CWC15, LYAR, MACROH2A1, NFATC2IP, RPS11, CTTN, MAST2, ACTR2, NSRP1,
SEC61B, HNRNPM, USO1, DSP, PICALM, RPL36A, ARNT2, PNPLA6, IST1, PRMT5, GSTK1, CCT2, PNO1, HNRNPL
